Organism: Danio rerio
Source: Alliance of Genome Resources disease annotations
Evidence codes: IEA electronic annotation

Associated genes (2):
- plekhg5a (pleckstrin homology domain containing, family G (with RhoGef domain) member 5a): implicated via orthology, IEA based on PLEKHG5 (Hsa)
- plekhg5b (pleckstrin homology domain containing, family G (with RhoGef domain) member 5b): implicated via orthology, IEA based on PLEKHG5 (Hsa)

Disease: autosomal recessive distal hereditary motor neuronopathy 4
An autosomal recessive distal hereditary motor neuronopathy characterized by onset in early childhood of rapidly progressing proximal muscle weakness with an early involvement of foot and hand muscles that has material basis in homozygous or compound heterozygous mutation in PLEKHG5 on 1p36.31.
Identifier: DOID:0111213
Synonyms: autosomal recessive distal spinal muscular atrophy 4; autosomal recessive distal spinal muscular atrophy type 4; autosomal recessive lower motor neuron disease with childhood onset; distal hereditary motor neuropathy, autosomal recessive 4; distal spinal muscular atrophy type 4; DSMA4
Parent terms: is a autosomal recessive distal hereditary motor neuronopathy
